Organism: Homo sapiens
Source: Probes & Drugs

Targets (4):
- HTR2A (5-hydroxytryptamine receptor 2A): biochemical pActivity 6.74; cellular pActivity 6.99
- HTR2C (5-hydroxytryptamine receptor 2C): cellular pActivity 5.62
- HTR6 (5-hydroxytryptamine receptor 6): cellular pActivity 6.36
- SLC6A2 (solute carrier family 6 member 2): cellular pActivity 7.45

Compound: PD089355
